microRNA set: positive regulation of macrophage chemotaxis (GO:0010759)
Species: Mus musculus
Database: miEAA, GO Annotations indirect mature

microRNAs (63):
- mmu-let-7b-5p
- mmu-let-7e-5p
- mmu-miR-10a-5p
- mmu-miR-10b-5p
- mmu-miR-1193-3p
- mmu-miR-1194
- mmu-miR-122-5p
- mmu-miR-124-3p
- mmu-miR-128-3p
- mmu-miR-129-5p
- mmu-miR-136-5p
- mmu-miR-155-5p
- mmu-miR-15a-5p
- mmu-miR-17-5p
- mmu-miR-1912-3p
- mmu-miR-1933-3p
- mmu-miR-202-3p
- mmu-miR-24-3p
- mmu-miR-27a-3p
- mmu-miR-27b-3p
- mmu-miR-297a-5p
- mmu-miR-297b-3p
- mmu-miR-297b-5p
- mmu-miR-297c-5p
- mmu-miR-29a-3p
- mmu-miR-3074-2-3p
- mmu-miR-3097-3p
- mmu-miR-30a-5p
- mmu-miR-30b-5p
- mmu-miR-30c-5p
- mmu-miR-30d-5p
- mmu-miR-30e-5p
- mmu-miR-3108-5p
- mmu-miR-33-5p
- mmu-miR-340-5p
- mmu-miR-342-3p
- mmu-miR-362-5p
- mmu-miR-378a-3p
- mmu-miR-384-5p
- mmu-miR-3971
- mmu-miR-425-5p
- mmu-miR-431-5p
- mmu-miR-466a-3p
- mmu-miR-466d-3p
- mmu-miR-466e-3p
- mmu-miR-466n-3p
- mmu-miR-467f
- mmu-miR-467g
- mmu-miR-504-5p
- mmu-miR-532-3p
- mmu-miR-669e-5p
- mmu-miR-669h-3p
- mmu-miR-669k-3p
- mmu-miR-669m-3p
- mmu-miR-670-5p
- mmu-miR-675-3p
- mmu-miR-717
- mmu-miR-758-3p
- mmu-miR-7a-5p
- mmu-miR-7b-5p
- mmu-miR-802-5p
- mmu-miR-874-3p
- mmu-miR-9-5p
